Disease: short bowel syndrome
Species: Homo sapiens
Database: Alliance of Genome Resources disease annotations
Description: An intestinal disease that is characterized by a reduced ability to absorb nutrients due to the physical loss or the loss of function of a portion of the small and/or large intestine.
Identifier: DOID:10605
Synonyms: CLMP-RELATED CONDITION; congenital short bowel syndrome; congenital short bowel syndrome 1; CONGENITAL SHORT BOWEL SYNDROME, AUTOSOMAL RECESSIVE; CSBS; short gut syndrome
Parent terms: is a intestinal disease; is a Postoperative Complications; is a Malabsorption Syndromes
Evidence codes: IAGP association of genotype and phenotype; IEA electronic annotation

Associated genes (4):
- CLMP (CXADR like cell adhesion molecule): implicated, IAGP
- INSR (insulin receptor): marker via orthology, IEA based on Insr (Rno)
- LEP (leptin): implicated via orthology, IEA based on Lep (Rno)
- LEPR (leptin receptor): marker via orthology, IEA based on Lepr (Rno)
